Organism: Homo sapiens
Source: DisGeNET, all sources
Class: Finding

Score 0.1 to 0.3 (14):
- INPPL1 (inositol polyphosphate phosphatase like 1)
- NEK1 (NIMA related kinase 1)
- ORC1 (origin recognition complex subunit 1)
- SKI (SKI proto-oncogene)
- SLC35D1 (solute carrier family 35 member D1)
- IFT172 (intraflagellar transport 172)
- INTU (inturned planar cell polarity protein)
- IFT81 (intraflagellar transport 81)
- DYNC2I1 (dynein 2 intermediate chain 1)
- DYNC2H1 (dynein cytoplasmic 2 heavy chain 1)
- CDT1 (chromatin licensing and DNA replication factor 1)
- DYNC2I2 (dynein 2 intermediate chain 2)
- SCARF2 (scavenger receptor class F member 2)
- DYNLT2B (dynein light chain Tctex-type 2B)

Disease: Hooked clavicle
UMLS: C0426805
